Organism: Homo sapiens
Source: miEAA, NPInter mature

microRNAs (1):
hsa-miR-106a-3p

microRNA set: MYLK-AS1
